# phosphoenolpyruvate carboxykinase (ATP) activity

Organism: Candida tropicalis MYA-3404
Source: Gene Ontology annotations
Aspect: molecular function
Evidence codes: IEA electronic annotation

Catalysis of the reaction: ATP + oxaloacetate = ADP + CO2 + H+ + phosphoenolpyruvate.

Genes annotated directly (1):
- PCK1 (phosphoenolpyruvate carboxykinase): enables, IEA

Identifier: GO:0004612
Parent terms: is a phosphoenolpyruvate carboxykinase activity
